Organism: Homo sapiens
Source: Harmonizome dataset Pathway Commons Protein-Protein Interactions
Set type: interacting protein
Association: protein-protein associations from low-throughput or high-throughput protein-protein interaction data
Measurement: association by data aggregation

Genes (36):
- AKT1 (AKT serine/threonine kinase 1)
- AKT2 (AKT serine/threonine kinase 2)
- AKT3 (AKT serine/threonine kinase 3)
- APMAP (adipocyte plasma membrane associated protein)
- CLK4 (CDC like kinase 4)
- ERBB3 (erb-b2 receptor tyrosine kinase 3)
- HRAS (HRas proto-oncogene, GTPase)
- JPT2 (Jupiter microtubule associated homolog 2)
- MRAS (muscle RAS oncogene homolog)
- NRAS (NRAS proto-oncogene, GTPase)
- OVGP1 (oviductal glycoprotein 1)
- PDGFA (platelet derived growth factor subunit A)
- PDGFB (platelet derived growth factor subunit B)
- PDGFRA (platelet derived growth factor receptor alpha)
- PDGFRB (platelet derived growth factor receptor beta)
- PRKCA (protein kinase C alpha)
- PRKCB (protein kinase C beta)
- PRKCD (protein kinase C delta)
- PRKCE (protein kinase C epsilon)
- PRKCG (protein kinase C gamma)
- PRKCH (protein kinase C eta)
- PRKCI (protein kinase C iota)
- PRKCQ (protein kinase C theta)
- PRKCZ (protein kinase C zeta)
- PRKD1 (protein kinase D1)
- PRKD2 (protein kinase D2)
- PRKD3 (protein kinase D3)
- RAB11B (RAB11B, member RAS oncogene family)
- RERG (RAS like estrogen regulated growth inhibitor)
- RRAS (RAS related)
- RRAS2 (RAS related 2)
- SPRY1 (sprouty RTK signaling antagonist 1)
- SPRY2 (sprouty RTK signaling antagonist 2)
- SPRY3 (sprouty RTK signaling antagonist 3)
- SPRY4 (sprouty RTK signaling antagonist 4)
- UBC (ubiquitin C)

Set: RASA4
RAS p21 protein activator 4. This gene encodes a member of the GAP1 family of GTPase-activating proteins that suppresses the Ras/mitogen-activated protein kinase pathway in response to Ca(2+). Stimuli that increase intracellular Ca(2+) levels result in the translocation of this protein to the plasma membrane, where it activates Ras GTPase activity. Consequently, Ras is converted from the active GTP-bound state to the inactive GDP-bound state and no longer activates downstream pathways that regulate gene expression, cell growth, and differentiation. Multiple transcript variants encoding different isoforms have been found for this gene. [provided by RefSeq, Jul 2008] (NCBI Entrez Gene Database, 10156)
Link: http://www.ncbi.nlm.nih.gov/gene/10156
